multivesicular body sorting pathway
Xenopus laevis, Gene Ontology annotations

A vesicle-mediated transport process in which transmembrane proteins are ubiquitylated to facilitate their entry into luminal vesicles of multivesicular bodies (MVBs); upon subsequent fusion of MVBs with lysosomes or vacuoles, the cargo proteins are degraded.

Identifier: GO:0071985
Parent terms: is a vesicle-mediated transport
Child terms with annotated genes: endosome transport via multivesicular body sorting pathway (5)
Aspect: biological process
Evidence codes: IEA electronic annotation

Genes annotated directly (3):
- snf8.L (SNF8, ESCRT-II complex subunit L homeolog): acts upstream of or within, IEA
- snf8.S (SNF8, ESCRT-II complex subunit S homeolog): acts upstream of or within, IEA
- vps25.L (vacuolar protein sorting 25 homolog L homeolog): acts upstream of or within, IEA

Further genes annotated to more specific terms (5):
vcp.S, vps28.S, vps36.L, vta1.L, vta1.S
